chloride chemotaxis defective
Caenorhabditis elegans, WormBase phenotype annotations

Failure to execute the characteristic response to chloride. In C. elegans, chloride is typically an attractant.

Identifier: WBPhenotype:0000254
Parent terms: is a anion positive chemotaxis defective; is a chloride chemotaxis variant

Genes whose perturbation gives this phenotype (20):
- che-1 (C2H2-type domain-containing protein;Transcription factor che-1): (allele) WBPaper00000214; (allele) WBPaper00031959
- che-16: (allele) WB:WBVar01473709
- che-2 (WD_REPEATS_REGION domain-containing protein): (allele) WBPaper00000214
- che-3 (Cytoplasmic dynein 2 heavy chain 1): (allele) WBPaper00000214; (allele) WBPaper00000503
- che-6 (Cyclic nucleotide-binding domain-containing protein): (allele) WBPaper00000214; (allele) WBPaper00042411
- che-7 (Innexin): (allele) WBPaper00000214; (allele) WBPaper00042411
- daf-10 (Intraflagellar transport protein 122 homolog): (allele) WBPaper00000503
- daf-6 (SSD domain-containing protein): (allele) WBPaper00000503
- F26D11.17 (ncRNA): (allele) WBPaper00042411
- gcy-22 (Receptor-type guanylate cyclase gcy-22): (allele) WBPaper00033467
- gcy-6 (Receptor-type guanylate cyclase gcy-6): (allele) WBPaper00033467
- mec-1 (BPTI/Kunitz inhibitor domain-containing protein;CRE-MEC-1 protein;Papilin): (allele) WBPaper00000214
- mec-2 (Band 7 domain-containing protein;Mechanosensory protein 2): (allele) WBPaper00000214
- mor-1: (allele) WBPaper00000214
- mor-2: (allele) WBPaper00000214
- nsy-1 (Mitogen-activated protein kinase kinase kinase nsy-1;mitogen-activated protein kinase kinase kinase): (allele) WBPaper00028386
- tax-2 (Cyclic nucleotide-binding domain-containing protein): (allele) WBPaper00031959
- tax-4 (Cyclic nucleotide-gated channel): (allele) WBPaper00031959
- unc-7 (Innexin;Innexin unc-7): (allele) WBPaper00000214
- vab-3 (Paired box protein 6 homolog): (allele) WBPaper00000214
